Maternally Inherited Leigh Syndrome
Homo sapiens, Harmonizome dataset DisGeNET Gene-Disease Associations

Link: https://www.disgenet.org/browser/0/1/0/C2931092
Set type: disease
Association: gene-disease associations curated from genetic association studies
Measurement: genetic association by data aggregation from genome-wide association and other genetic association studies

Genes (8):
MT-ATP6, MT-ND1, MT-ND2, MT-ND3, MT-ND4, MT-ND5, MT-ND6, NPTX2
